BDU
Caenorhabditis elegans, WormBase anatomy annotations

Neuron class of two interneurons with cell bodies situated laterally in the anterior body.

Identifier: WBbt:0006826
Parent terms: is a interneuron; is a nerve ring neuron
Child terms with annotated genes: BDUR (355); BDUL (531)
Further genes annotated only to more specific terms: 450

Genes expressed here: enriched, WBPaper00061651 (128):
- acp-6 (Histidine phosphatase family protein)
- akap-1 (KH domain-containing protein akap-1;Tudor domain-containing protein)
- bbln-1 (Bublin coiled-coil protein)
- ben-1 (Tubulin beta chain)
- C11E4.8 (Neuropeptide-Like Protein;Organic solute transporter alpha-like protein;uncharacterized protein)
- C12D5.4 (Activin_recp domain-containing protein)
- C15C7.4 (Activin_recp domain-containing protein)
- C24A3.2 (Neuropeptide-like peptide 36)
- C34D1.4 (Alpha/beta hydrolase)
- cal-4 (EF-hand domain-containing protein)
- camt-1 (Calmodulin-binding transcription activator homolog 1)
- casy-1 (Calsyntenin C-terminal domain-containing protein;Secreted calsyntenin-1)
- cdka-1 (Cyclin-dependent kinase 5 activator 1)
- cdkl-1 (Cyclin-dependent kinase-like 1;cyclin-dependent kinase)
- ceh-30 (Homeobox protein ceh-30)
- chdp-1 (Calponin homology domain-containing protein)
- cle-1 (Collagen alpha-1(XVIII) chain;Endostatin domain-containing protein;Fibronectin type-III domain-containing protein)
- cmk-1 (Calcium/calmodulin-dependent protein kinase type 1)
- cysl-1 (Cysteine synthase 1)
- daf-5 (Ski protein homolog)
- dpsm-1 (MATH domain-containing protein)
- E01G4.3 (uncharacterized protein)
- EGAP5.1 (Neuropeptide-Like Protein)
- egl-21 (Carboxypeptidase E)
- egl-3 (Neuroendocrine convertase 2)
- egl-9 (Hypoxia-inducible factor prolyl hydroxylase)
- ensa-1 (mRNA stability protein)
- exl-1 (Chloride intracellular channel exl-1)
- F19C7.8 (SH3 domain-containing protein)
- F21C10.6 (CX domain-containing protein)
- F22B5.4 (Mitochondrial cytochrome c oxidase subunit VIa)
- F30F8.5 (MATH domain-containing protein)
- F36D4.4 (G-protein coupled receptors family 1 profile domain-containing protein)
- F44E5.4 (Heat shock protein 70)
- F44E5.5 (Heat shock protein 70)
- F47D12.3 (BTB/POZ domain-containing protein)
- F55C10.5 (Protein phosphatase 1 regulatory subunit 14B)
- F58B4.2 (Cytochrome b5 heme-binding domain-containing protein)
- flp-12 (FMRF-Like Peptide)
- flp-27 (EASAFGDIIGELKGKGLGGRMRF-amide)
- flp-34 (FMRF-Like Peptide)
- flp-9 (KPSFVRF-amide 2)
- frpr-3 (G-protein coupled receptors family 1 profile domain-containing protein)
- frpr-9 (G-protein coupled receptors family 1 profile domain-containing protein)
- gcy-33 (Soluble guanylate cyclase gcy-33;guanylate cyclase)
- gcy-35 (Guanylate cyclase domain-containing protein;Soluble guanylate cyclase gcy-35)
- glb-20 (GLOBIN domain-containing protein)
- glb-23 (Globin domain-containing protein)
- hlh-30 (Helix-loop-helix protein 30)
- hsp-16.2 (Heat shock protein hsp-16.2;SHSP domain-containing protein)
- hsp-16.41 (Heat shock protein Hsp-16.41)
- ida-1 (Receptor-type tyrosine-protein phosphatase-like ida-1)
- ilcr-1 (Interleukin cytokine receptor-related protein 1)
- K02F2.5 (Conserved secreted protein)
- K03A1.4 (EF-hand domain-containing protein)
- lgc-38 (Gamma-aminobutyric acid receptor subunit beta)
- lgc-57 (Glycine receptor subunit beta-type 4)
- linc-7 (ncRNA)
- msa-1 (uncharacterized protein)
- mvk-1 (GHMP kinase C-terminal domain-containing protein)
- nhr-6 (Nuclear hormone receptor family member nhr-6)
- nlp-1 (Neuropeptide-like protein 1)
- nlp-10 (Neuropeptide-Like Protein)
- nlp-47 (Neuropeptide-Like Protein)
- nlp-50 (Neuropeptide-Like Protein)
- nlp-52 (Neuropeptide-Like Protein)
- nlp-55 (Neuropeptide-Like Protein)
- nlp-57 (Neuropeptide-Like Protein)
- nlp-80 (Neuropeptide-Like Protein)
- nlp-91 (Neuropeptide-Like Protein)
- npr-18 (Neuropeptide receptor 18)
- npr-27 (G-protein coupled receptors family 1 profile domain-containing protein)
- nrsn-1 (uncharacterized protein)
- nssp-12 (Neuropeptide-Like Protein)
- nssp-13 (Neuropeptide-Like Protein)
- nssp-18 (U-scoloptoxin(04)-)
- nssp-2 (DUF148 domain-containing protein)
- nssp-24 (Neuropeptide-Like Protein)
- nssp-25 (uncharacterized protein)
- nssp-30 (AAI domain-containing protein)
- nssp-41 (MS Related Protein)
- nssp-54 (Protein sleepless)
- nssp-55 (Activin_recp domain-containing protein)
- nssp-6 (FIP (Fungus-Induced Protein) Related)
- nssp-66 (uncharacterized protein)
- nssp-70 (Protein sleepless)
- nssp-76 (Activin_recp domain-containing protein)
- nssp-78 (Accessory protein 7b;Zf-C5HC2 domain-containing protein)
- nssp-80 (Neuropeptide-Like Protein)
- nssp-88 (Neuropeptide-Like Protein)
- oig-1 (Immunoglobulin domain-containing protein oig-1)
- pct-1 (Cyclin-dependent kinase 17)
- pde-2 (putative 3',5'-cyclic phosphodiesterase pde-2)
- pdf-2 (Pigment dispersing factor homolog pdf-2)
- R02F2.1 (Cyclin-like domain-containing protein)
- R12B2.8 (ORF6)
- R12C12.9 (Lysosomal cobalamin transporter)
- rga-6 (Rho-GAP domain-containing protein)
- ric-4 (Synaptosomal-associated protein)
- rskn-1 (Putative ribosomal protein S6 kinase alpha-1;Ribosomal protein S6 kinase)
- sbt-1 (Neuroendocrine protein 7B2)
- scd-2 (ALK tyrosine kinase receptor homolog scd-2)
- shk-1 (Potassium voltage-gated channel protein shk-1)
- snb-2 (V-SNARE coiled-coil homology domain-containing protein)
- snt-4 (C2 domain-containing protein)
- snt-7 (C2 domain-containing protein)
- spv-1 (F-BAR domain-containing protein;Spermathecal Physiology Variant)
- T01G1.2 (uncharacterized protein)
- T10G3.8 (Cyclin-dependent kinase inhibitor)
- T19C3.3 (uncharacterized protein)
- T19D12.6 (Laminin G domain-containing protein)
- T20B3.14 (Neuropeptide-Like Protein)
- T27A10.2 (uncharacterized protein)
- tent-5 (polynucleotide adenylyltransferase)
- tos-1 (Target Of Splicing)
- unc-43 (Calcium/calmodulin-dependent protein kinase II association-domain domain-containing protein;Calcium/calmodulin-dependent protein kinase type II)
- unc-68 (Ryanodine receptor)
- wdr-23 (DDB1- and CUL4-associated factor 11 homolog)
- Y43F8B.2 (GSKIP domain-containing protein)
- Y48C3A.5 (Serine-rich adhesin for platelets;uncharacterized protein)
- Y52B11A.4 (GTP-binding protein GEM)
- Y53F4B.45 (ncRNA)
- Y55B1BR.6 (Ovule protein)
- Y9C9A.16 (Sulfide:quinone oxidoreductase, mitochondrial)
- zig-4 (Zwei Ig domain protein zig-4)
- ZK131.11 (Neogenin_C domain-containing protein;TORC_N domain-containing protein)
- ZK353.10 (Cell division protein FtsL)
- ZK380.6 (uncharacterized protein)
